# ANP32B

Organism: Homo sapiens
Source: Harmonizome dataset Pathway Commons Protein-Protein Interactions
Set type: interacting protein
Association: protein-protein associations from low-throughput or high-throughput protein-protein interaction data
Measurement: association by data aggregation

acidic (leucine-rich) nuclear phosphoprotein 32 family, member B.  (NCBI Entrez Gene Database, 10541)

Genes (1041):
RPL30, NME2, HSPA8, SEC23A, RPL31, NARS1, SNX3, U2AF1, KRT5, EIF3L, PDHA1, PRKAR2A, XRCC5, H2AJ, AP3S1, RPN1, TOMM34, EIF4E, RPL4, CAPZA1, RFC4, ILF3, CPSF6, PAICS, DAGLB,
BAG1, CAP1, SHMT2, SNAP23, CD81, PYGB, MRPL19, ANXA11, CGGBP1, USO1, PHB1, CCT7, TCEAL1, MED14, TFAM, ESYT1, RPL21, MRPS22, TUFM, PRDX3, KRT18, AKR1C1, EIF3F, KIF2C, USP7,
RAN, KDM1A, PUS1, RPS9, FUBP1, KRT31, RPL22, NME1, HNRNPR, ATP5F1B, ACLY, YTHDF2, SRP72, SH3GL1, ERH, PSMD11, DYNC1H1, HYOU1, RPL23A, DLD, HNRNPK, HNRNPAB, MSI2, RAB35, SELENBP1,
POLDIP2, IQGAP1, CS, MAPK1, TNPO1, GCN1, PPP5C, SARS1, COPE, TMED1, OXSR1, GPI, NACA, RPL32, EBNA1BP2, MRPS23, PMVK, UBQLN1, IDH1, IPO7, ACTG2, HBG2, PRPS2, NQO2, SNRNP200,
HNRNPA0, CDC73, PRPF3, CRKL, GPC4, DTD1, G6PD, ZNFX1, CAPZB, RPL36, ITGA5, AKR7A2, TRIM25, RPL8, FKBP1A, HNRNPH3, CORO1C, RCC2, RPS7, PSMG1, GTF3C3, ACTR2, SF3B1, FIS1, LRBA,
PAFAH1B2, PSMA4, PRPF4, UBL5, GNB1, RPL7, SET, MACROD1, GMPS, FASN, HNRNPH1, RPS2, IGF2BP3, TMED10, NECAP2, ARF1, ATP5ME, DHX9, NTPCR, WWP1, SEC31A, DNAJC7, RPL12, RPL18A, SDHB,
FAM151B, SNU13, LARS1, CASP10, HNF4A, YWHAB, NHP2, TOP1, MEMO1, TNRC6B, BOLA2, APOE, DDOST, EEF1B2, RAC1, SLC25A1, RPS27, GLRX3, SIPA1, PABPC4, ANXA1, HSP90AB1, PCMT1, ACAD9, HBE1,
MYL12A, C11ORF48, YBEY, AGO1, OBSL1, SEPTIN7, SSBP1, RPL17, H3C15, LYPLA2, POLR2C, EIF4G1, HNRNPL, APRT, PSMA6, KPNA2, VIM, IGF2R, POM121, FLOT2, SPTAN1, PSMA7, KRT8, HNRNPU, ATP2A2,
HSPA9, ACTN1, CHMP4B, SYNCRIP, DARS1, H2BC12L, PRMT1, SPTBN1, RUVBL2, HMGB2, ANKHD1, TPR, BMP2K, OTUB1, PPID, AGO3, YWHAE, LMNA, SNRPD1, CDH1, SLC25A5, EIF3A, KPNA1, COPZ1, SF3B3,
SEPTIN9, NUP214, PPIA, SART3, DNAJB1, UBE2L3, ARCN1, H3C2, PPAN, GSTK1, RPL14, HADHA, WNK1, ALYREF, KRT9, STMN1, YBX1, HBG1, PYCR1, TUBA1C, H3-3A, SMARCC2, RPS20, ALB, MRPL12,
XPO4, CD46, FCSK, LASP1, TAGLN2, FLNC, ABAT, RPS13, SRP68, XPO1, AFDN, MSN, BUB3, HSPA5, PKM, PLEC, MPP1, RPS15, SMARCD1, SLC25A4, CLTA, KPNA5, STOM, YBX3, NDUFA9,
TCERG1, PA2G4, AIMP2, PYCR2, SKIC3, ETFA, ACP1, CDK1, NQO1, HMGA1, TPI1, DYNLL1, PRMT5, PAFAH1B3, DDX42, SH3GL2, RPA2, PSMA3, GRB2, SEC23B, CNN2, SNRNP70, CAPZA2, POLR2H, ARPC2,
INPP4B, DDX17, PDCD6, ESD, EIF4G2, HBZ, FLNA, LDHB, CTNNB1, SUB1, FARSB, SRI, MCM2, MEPCE, EIF3E, GRPEL1, UBAP2L, ZWILCH, SOX2, TKFC, UBE2N, PIPOX, SMAD2, STIP1, CYFIP1,
CNOT1, RBBP4, MRPS35, GNAI3, HNRNPA2B1, UBE2M, KYNU, MYL6, LRPPRC, CSNK2B, FBL, PRXL2A, POLR2E, MOGS, RPL23, CIRBP, RAP2B, TTLL12, POLR1C, HBA2, RPL13, RPS26, KLHL7, BZW1, PSMD2,
TMED2, SLC2A1, GAPDH, PIN1, RPLP0, SUPT4H1, FLNB, CAD, KRT1, ITGAV, UPF1, CBL, HSPA1B, KRT19, SRSF3, VPS26A, USP39, TIMM44, TUBA3C, BCLAF1, RTRAF, DECR1, ATP5PO, RSL1D1, SUPT5H,
SLC25A3, UBE2O, GLUD1, H2AZ2, FUBP3, HNRNPA1, SEC24C, PSMC6, HSPE1, MCM5, RBM14, LARP1, DNM1L, NAT10, H2BC11, HSP90B1, RAP2C, STAT5B, FLOT1, RPS19, BROX, PSMB2, LSM12, PRDX1, SUMO2,
NHERF1, EHD1, ALDH1B1, RPL5, RALY, STX3, SNRPD3, UBXN1, EPB41, COPG1, FAF1, MAP4, RPS14, HK2, UBE2NL, SNAP29, CPNE1, CYCS, DHX57, ATAD3A, C1QBP, ARHGDIB, ALDOA, RUVBL1, GTF3C4,
SRSF9, RAB5B, H2AC1, HNRNPD, SETD3, KRT6A, CELF2, TUBB3, TUBA1A, AXIN1, RPS12, CAPN1, RAB5C, CACYBP, RARS1, DDA1, CAPNS1, PPIL1, SERBP1, FSCN1, PSMD3, ARHGEF1, PSMA5, RPS25, PRKCB,
LGALS1, EPS15, NIPSNAP1, TMX1, CDK2, EIF5B, RPS27L, DDX6, RPS6, PGM2, GANAB, HP1BP3, NSDHL, ARHGAP1, ATP5F1C, UBA52, GALE, RPL29, NUP188, CORO1B, NDUFV2, AP2M1, AP3D1, ASNS, H1-5,
RAC2, H1-3, CD9, PSMD6, FERMT2, LDHA, RPS8, RAB10, CTTN, AP2S1, MAPRE1, VDAC2, IDH2, TARS1, YWHAH, MAMDC2, TUBB, EPRS1, PHB2, PRKDC, SMARCA5, RPS21, NOP56, TRAP1, EIF3I,
H2BC21, EEF1A1, RAE1, VPS45, MDH2, PCBP2, RPL35, EEF1G, RPL10, CDK5, PGAM5, DHX15, PDAP1, ATP6V1B2, PPL, IGHG1, APOBEC3C, RSU1, KRT16, GSK3B, MYL4, CCT2, CAND1, EIF5, ESYT2,
IPO4, RBM12, VCAM1, NUP205, SSRP1, OPA1, USP34, HNRNPA3, RNH1, YWHAQ, SF3A3, TGM2, XPO7, NAP1L1, EIF4EBP3, ATP6V1A, RPL13A, TIAL1, IPO5, GSTP1, CLTB, RAB15, RAVER1, SMAD6, HSPG2,
SMARCE1, MATR3, PSMB3, COMMD5, PSMG2, RPS10, MAPK3, ARF6, ITGA4, KRT2, ILK, PRDX6, SYNE1, CLIC2, PICALM, SND1, RPS3, TIA1, MTHFD1, PDLIM5, ERLIN2, RPL38, PRRC2C, SNX2, EIF6,
ATXN2L, H3-4, KIDINS220, CPSF7, CTNNA1, VPS35, CBX3, TUBB6, LGALS4, YWHAG, MBNL1, CMAS, PGK1, LSM3, PSMB6, GSTO1, RAB11A, HEATR1, G3BP1, EHD4, ACSM3, SRM, TPM3, RPL10A, VTA1,
PKLR, PDCD5, UCK2, ZRANB2, RPL11, HEBP2, TUBA1B, NPM1, EIF3CL, SEC22B, RDX, STRAP, MRTO4, IFRD1, EIF3M, MRPS28, GSN, RPL7A, NDUFS1, ITCH, TUBB2A, EIF4H, QKI, SKIC8, HNRNPC,
UGDH, RPL18, NUP93, SEPTIN11, PFN1, MACROH2A1, RBMX, EEF2, NUP155, H1-4, KHSRP, IGSF8, PPP2R1A, HSPB1, HSPD1, RIGI, BAG2, WWP2, RTCB, PI4KA, HDAC1, RPL28, RACK1, RPS18, COPA,
SMURF2, SMARCA4, EEF1D, GARS1, UBR4, NDUFA5, IMPDH2, EPB41L2, CCT8, MYO5C, MCM3, KHDRBS1, MIF, PCK2, COMT, KRT10, PUF60, FDFT1, CSK, HNRNPH2, EWSR1, ARAP1, NUDC, VAMP8, VSNL1,
DDX1, FEN1, STX4, ACTC1, IDI1, DDX21, AARS1, CCT4, PPP1CB, ADAMTSL4, COPB1, TALDO1, ST13, AK2, MDN1, APEX1, KPNA6, CSNK2A2, RBM4, TUBB1, MRPS6, EIF3B, UBC, DHX29, KARS1,
ICAM1, TICAM2, TRIM11, RPS4X, THOC2, PTPN23, VCP, ARPC5, APP, ABCE1, DHX30, ECPAS, EMG1, EIF4G3, KLC1, TARDBP, CTSD, FNTA, BAG6, ACTG1, NAA38, THRAP3, PTGES3, DDX3X, SNX1,
SEC61B, SNRPA, ARPC4, VARS1, SNRPB, KRT77, RPL24, CSNK2A1, PPP1CA, SEPTIN2, AP2B1, GTF2I, PFKL, H2BC15, USP11, TMED7, UCHL5, DDX39B, RPS11, FERMT3, NAPA, EFTUD2, CKAP5, RPSA, PSMB1,
PPP1CC, TXN, DNM2, ILF2, PHGDH, EZR, SRSF1, GPA33, ATP6V1C1, MYH14, VDAC1, CSNK1A1L, PPA1, FAU, CTSH, GOT1, SAR1A, USP9X, PDIA4, PPIH, PARP1, NUCLEOLIN, NUP153, NPEPPS, SNRPD2,
XPOT, CLTC, KPNB1, ACO2, KIF5B, GALK1, RPS3A, ARL2, VPS28, ANXA2, POLR1A, PIK3R2, EIF3D, AHNAK, SNRPA1, MYH10, ELAVL1, PGGT1B, CCT6A, NUP210, RPS15A, RPS28, MYL6B, EIF2S1, PSMC1,
TMED9, ARF5, ATP5F1A, NDUFA2, EPN1, TNPO2, NDUFS3, NUDT21, OLA1, ZW10, H4C6, DCAF1, PCBP1, GTF2B, SIN3A, ARPC1B, SDHA, ATP6V1E1, VCL, RPS24, HIP1R, AGFG1, S100A7, DCPH1, ACAT1,
PFKP, PDIA3, TKT, CLIC1, PFDN2, RAB11B, ABCF1, ACAA1, EIF2S3, DIMT1, BYSL, ITGB1, S100A8, CFL1, MCM7, HNRNPF, STXBP3, BZW2, USP15, MARK2, H2BC13, SF1, EIF3H, ACTN4, PSME3,
MRPL17, UBR5, CD2AP, HADHB, ACTBL2, MRPL43, PTBP1, MARS1, RPS16, FKBP4, CLNS1A, LCP1, PNP, COASY, TUBB4B, PDCD10, DDX5, PSMA2, DHPS, TRAPPC3, DAZAP1, NOP58, CCT5, SDCBP, HSP90AA1,
MYH9, CHCHD2, HSPA6, RAB7A, ARNT, PDIA6, MCM4, H1-10, ACTB, MACF1, TK1, H3-5, PRKAR1A, PRPF8, MX1, NAPG, HMGB1, P4HB, CHMP2A, CNDP2, NIPSNAP2, RPL15, CCT3, DRG1, SSB,
PPP2CA, HUWE1, CNBP, SCRIB, SPOP, SMAP2, MYO5A, DSP, TSR1, MYBBP1A, PLCB3, SYK, IGF2BP2, RAB1A, UBB, TCP1, PABPC1, RCC1, RBM3, EIF4A1, KANK2, PLAA, PPT1, GTPBP4, ENO1,
RPA1, MYL12B, SMCHD1, RPS5, GNB1L, ACOT13, ANKRD17, MCM6, EMD, EIF3K, ATIC, LRRC59, ETF1, CUL3, HSD17B10, STON2, DDX47, EEF1A1P5, PSMD13, NASP, IARS1, PCM1, PCNA, TYMS, YES1,
SRP9, NIF3L1, EEF1E1, RAP1B, RPL27A, CLTCL1, UBQLN2, PELP1, DAB2, WDR5, ARPC3, CHCHD3, PRDX2, PDHB, CALR, FUS, JUP, NCAPG, PSMC5, ANP32A, PPP2R2D, NUMA1, FN1, CSNK1A1, EEF1A2,
HNRNPM, LONP1, VASP, SLC3A2, ACACA, RPL27, AP2A1, VAPA, MRPS34, MRPL13, NCBP1, AP2A2, TRIM28, PPP2R2A, RPLP2, TPM1, IQGAP2, HSPH1, ACADVL, PSMA1, SRSF6, RPS23, LYPLA1, DAP3, GDI2,
TLN1, WDR1, SNRPF, PDCD6IP, CSE1L, HDHD5, TTC9C, XRCC6, SRP14, GAR1, TFRC, IMMT, PUM1, YWHAZ, DDX18, NSUN2, ZYX, HNRNPDL, ACTR3, PSMB5, INPPL1, GART, EDC4, KIFBP, PTPN11,
CLIC5, IST1, RPL3, SNRPE, PRPF19, QARS, NAA15, TSLIG3A, DIAPH1, CHAF1A, RPL6, CHD4, ALDOC, XPO5, H1-2, IGF2BP1

Link: http://www.ncbi.nlm.nih.gov/gene/10541
